GO term: histone H3K9 monomethyltransferase activity
Species: Sus scrofa
Database: Gene Ontology annotations
Description: Catalysis of the reaction: L-lysyl9-[histone H3] + S-adenosyl-L-methionine = H+ + N6-methyl-L-lysyl9-[histone H3] + S-adenosyl-L-homocysteine. This reaction is the addition of a methyl group to the unmethylated lysine residue at position 9 of histone H3, producing histone H3K9me.
Identifier: GO:0140948
Synonyms: histone H3K9 monomethylase activity; histone lysine N-monomethyltransferase activity (H3-K9 specific)
Parent terms: is a histone H3K9 methyltransferase activity
Aspect: molecular function
Evidence codes: IEA electronic annotation

Genes annotated directly (3):
- PRDM16 (PR/SET domain 16): enables, IEA
- EHMT2 (euchromatic histone lysine methyltransferase 2): enables, IEA
- ASH1L (ASH1 like histone lysine methyltransferase): enables, IEA
